Organism: Xenopus tropicalis
Source: Gene Ontology annotations
Aspect: biological process
Evidence codes: IBA biological aspect of ancestor

Genes annotated directly: involved in, IBA (4):
- lgals9b (galectin 9B)
- lgals9 (galectin 9)
- LOC105945375
- lgals9c (lectin, galactoside-binding, soluble, 9C)

GO term: negative regulation of CD4-positive, alpha-beta T cell proliferation
Any process that stops, prevents or reduces the frequency, rate or extent of CD4-positive, alpha-beta T cell proliferation.
Identifier: GO:2000562
Parent terms: is a negative regulation of alpha-beta T cell proliferation; is a negative regulation of CD4-positive, alpha-beta T cell activation; is a regulation of CD4-positive, alpha-beta T cell proliferation
Regulates: negatively regulates CD4-positive, alpha-beta T cell proliferation
